Organism: Homo sapiens
Source: Harmonizome dataset GeneRIF Biological Term Annotations
Set type: biological term
Association: gene-biological term associations from literature-supported statements describing functions of genes
Measurement: association by literature curation

Genes (7):
- BST1 (bone marrow stromal cell antigen 1)
- CXCL12 (C-X-C motif chemokine ligand 12)
- EWSR1 (EWS RNA binding protein 1)
- NGFR (nerve growth factor receptor)
- POU5F1 (POU class 5 homeobox 1)
- SCRG1 (stimulator of chondrogenesis 1)
- THY1 (Thy-1 cell surface antigen)

Set: cd271
